PMC9389243-mmc2.xlsx-up U48 Vs I48-Unnamed 1
Homo sapiens, Enrichr library Rummagene signatures

Study: PMC9389243
Set type: gene sets mined from supplementary tables of open-access papers
Resource: https://rummagene.com/

Labelled up (47):
RUMY4, ZNF670, IRF2BP2, CNR1, CALHM2, NKTR, BTBD3, DDX19A, YWHAH, PBX3, ZNF136, RSRC2, ID1, FBXO8, PCDHGA3, ISY1, PIM1, TGIF1, EGR1, ZDHHC20, HCFC2, UHRF2, PNRC1, ZNF124, ARRDC3,
ZFC3H1, PUM2, PDK4, CLK2, SERTAD3, GID4, ZNF672, ASPM, TXNIP, FOXK2, RUMY3, SLF2, MTRFR, ISY1-RAB43, DEDD2, RUMY1, GATD3, RUMY2, NOC3L, ARFIP1, HHEX, TTC9C
